Organism: Homo sapiens
Source: Harmonizome dataset GO Biological Process Annotations 2025
Set type: biological process
Association: gene-biological process associations from curated gene annotations
Measurement: association by literature curation

Genes (25):
- ARHGEF5 (Rho guanine nucleotide exchange factor 5)
- CCL19 (C-C motif chemokine ligand 19)
- DAB2IP (DAB2 interacting protein)
- DUSP19 (dual specificity phosphatase 19)
- DVL2 (dishevelled segment polarity protein 2)
- ERN1 (endoplasmic reticulum to nucleus signaling 1)
- MAP2K7 (mitogen-activated protein kinase kinase 7)
- MAP3K10 (mitogen-activated protein kinase kinase kinase 10)
- MAP3K11 (mitogen-activated protein kinase kinase kinase 11)
- MAP3K12 (mitogen-activated protein kinase kinase kinase 12)
- MAP3K13 (mitogen-activated protein kinase kinase kinase 13)
- MAP3K4 (mitogen-activated protein kinase kinase kinase 4)
- MAP3K5 (mitogen-activated protein kinase kinase kinase 5)
- MAP3K7 (mitogen-activated protein kinase kinase kinase 7)
- MAP4K2 (mitogen-activated protein kinase kinase kinase kinase 2)
- PKN1 (protein kinase N1)
- PTPN1 (protein tyrosine phosphatase non-receptor type 1)
- SASH1 (SAM and SH3 domain containing 1)
- TANK (TRAF family member associated NFKB activator)
- TAOK3 (TAO kinase 3)
- TLR6 (toll like receptor 6)
- TNF (tumor necrosis factor)
- TNFRSF11A (TNF receptor superfamily member 11a)
- TRAF6 (TNF receptor associated factor 6)
- WNT5A (Wnt family member 5A)

Gene list: positive regulation of JUN kinase activity
Any process that activates or increases the frequency, rate or extent of JUN kinase activity. (Gene Ontology, GO_0043507)
Link: http://amigo.geneontology.org/amigo/term/GO:0043507
